# systemic juvenile rheumatoid arthritis

Organism: Xenopus tropicalis
Source: Alliance of Genome Resources disease annotations
Evidence codes: IEA electronic annotation

A rheumatoid arthritis that involves an autoimmune disease onset in children under 16 which attacks the healthy cells and tissue of located in joint.

Associated genes (49):
- thbd (thrombomodulin): marker via orthology, IEA based on THBD (Hsa)
- crp.2 (C-reactive protein, pentraxin-related, gene 2): marker via orthology, IEA based on CRP (Hsa)
- mhc1-uba16.3 (major histocompatibility complex, class 1, UB alpha chain, subfamily 16, member 3): implicated via orthology, IEA based on HFE (Hsa)
- slc11a1 (solute carrier family 11 member 1): implicated via orthology, IEA based on SLC11A1 (Hsa)
- mhc1-uba13.3 (major histocompatibility complex, class 1, UB alpha chain, subfamily 13, member 3): implicated via orthology, IEA based on HFE (Hsa)
- mhc1-uba2.2 (major histocompatibility complex, class 1, UB alpha chain, subfamily 2, member 2): implicated via orthology, IEA based on HFE (Hsa)
- mhc1-uba7.6 (major histocompatibility complex, class 1, UB alpha chain, subfamily 7, member 6): implicated via orthology, IEA based on HFE (Hsa)
- azgp1 (provisional) (alpha-2-glycoprotein 1, zinc-binding (provisional)): implicated via orthology, IEA based on HFE (Hsa)
- mhc1-uba5 (major histocompatibility complex, class 1, UB alpha chain, subfamily 5): implicated via orthology, IEA based on HFE (Hsa)
- selp (selectin P): marker via orthology, IEA based on SELP (Hsa)
- mhc1-uba7.2 (major histocompatibility complex, class 1, UB alpha chain, subfamily 7, member 2): implicated via orthology, IEA based on HFE (Hsa)
- LOC100497748 (thrombomodulin): marker via orthology, IEA based on THBD (Hsa)
- apcs.2 (amyloid P component, serum, gene 2): marker via orthology, IEA based on CRP (Hsa)
- crp.1 (C-reactive protein, pentraxin-related, gene 1): marker via orthology, IEA based on CRP (Hsa)
- gstt1 (glutathione S-transferase theta 1): implicated via orthology, IEA based on GSTT1 (Hsa)
- mhc1-uba4 (major histocompatibility complex, class 1, UB alpha chain, subfamily 4): implicated via orthology, IEA based on HFE (Hsa)
- mhc1-uba6 (major histocompatibility complex, class 1, UB alpha chain, subfamily 6, member 1): implicated via orthology, IEA based on HFE (Hsa)
- mhc1-uba14 (major histocompatibility complex, class 1, UB alpha chain, subfamily 14): implicated via orthology, IEA based on HFE (Hsa)
- ptpn22 (protein tyrosine phosphatase non-receptor type 22): implicated via orthology, IEA based on PTPN22 (Hsa)
- sell (selectin L): marker via orthology, IEA based on SELP (Hsa)
- lacc1 (laccase (multicopper oxidoreductase) domain containing 1): implicated via orthology, IEA based on LACC1 (Hsa)
- mhc1-uba13 (major histocompatibility complex, class 1, UB alpha chain, subfamily 13, member 1): implicated via orthology, IEA based on HFE (Hsa)
- mr1l (major histocompatibility complex, class I-related like): implicated via orthology, IEA based on HFE (Hsa)
- mhc2-dab (major histocompatibility complex, class II, DA beta): implicated via orthology, IEA based on HLA-DRB1 (Hsa); IEA based on HLA-DQB1 (Hsa), HLA-DRB1 (Hsa)
- hspd1 (heat shock protein family D (Hsp60) member 1): marker via orthology, IEA based on HSPD1 (Hsa)
- sh2d2a (SH2 domain containing 2A): implicated via orthology, IEA based on SH2D2A (Hsa)
- mhc1-uaa (major histocompatibility complex, class I, UA alpha chain): implicated via orthology, IEA based on HFE (Hsa)
- mhc1-uba7.4 (major histocompatibility complex, class 1, UB alpha chain, subfamily 7, member 4): implicated via orthology, IEA based on HFE (Hsa)
- slc26a2 (solute carrier family 26 member 2): implicated via orthology, IEA based on SLC26A2 (Hsa)
- mhc1-uba15 (major histocompatibility complex, class 1, UB alpha chain, subfamily 15): implicated via orthology, IEA based on HFE (Hsa)
- mhc2-daa (major histocompatibility complex, class II, DA alpha): marker via orthology, IEA based on HLA-DQA1 (Hsa)
- mhc1-uda (major histocompatibility complex, class 1, UD alpha chain): implicated via orthology, IEA based on HFE (Hsa)
- ciita (class II, major histocompatibility complex, transactivator): implicated via orthology, IEA based on CIITA (Hsa)
- mhc1-uba16.2 (major histocompatibility complex, class 1, UB alpha chain, subfamily 16 member 2): implicated via orthology, IEA based on HFE (Hsa)
- mhc1-uba13.2 (major histocompatibility complex, class 1, UB alpha chain, subfamily 13, member 2): implicated via orthology, IEA based on HFE (Hsa)
- mif (macrophage migration inhibitory factor): implicated via orthology, IEA based on MIF (Hsa)
- LOC100490728 (major histocompatibility complex class I-related gene protein-like): implicated via orthology, IEA based on HFE (Hsa)
- apcs.3 (amyloid P component, serum gene 1): marker via orthology, IEA based on CRP (Hsa)
- ccr2 (chemokine (C-C motif) receptor 2): implicated via orthology, IEA based on CCR5 (Hsa)
- mhc1-uba12 (major histocompatibility complex, class 1, UB alpha chain, subfamily 12): implicated via orthology, IEA based on HFE (Hsa)
- il6 (interleukin 6): implicated via orthology, IEA based on IL6 (Hsa) | marker via orthology, IEA based on IL6 (Hsa)
- mhc1-uca (major histocompatibility complex, class 1, UC alpha chain): implicated via orthology, IEA based on HFE (Hsa)
- mbl2 (mannose binding lectin 2): marker via orthology, IEA based on MBL2 (Hsa)
- il6r (interleukin 6 receptor): implicated via orthology, IEA based on IL6R (Hsa)
- mhc1-uba16 (major histocompatibility complex, class 1, UB alpha chain, subfamily 16, member 1): implicated via orthology, IEA based on HFE (Hsa)
- mhc1-uba7.3 (major histocompatibility complex, class 1, UB alpha chain, subfamily 7, member 3): implicated via orthology, IEA based on HFE (Hsa)
- mhc1-uba1.2 (major histocompatibility complex, class 1, UB alpha chain, subfamily 1, member 2): implicated via orthology, IEA based on HFE (Hsa)
- mhc1-uba13.4 (major histocompatibility complex, class 1, UB alpha chain, subfamily 13, member 4): implicated via orthology, IEA based on HFE (Hsa)
- mhc1-uba7.5 (major histocompatibility complex, class 1, UB alpha chain, subfamily 7, member 5): implicated via orthology, IEA based on HFE (Hsa)

Identifier: DOID:676
Synonyms: juvenile arthritis; JUVENILE ARTHRITIS DUE TO DEFECT IN LACC1; Juvenile-Onset Still's Disease; Juvenile Onset Still Disease; juvenile rheumatoid arthritis; Still's disease
Parent terms: is a rheumatoid arthritis
